EGR3 (early growth response 3) (part 7 of 7)
Homo sapiens, GTRD 20.06

Method: at least one ChIP-seq meta-cluster of the factor in the promoter, -1000 to +100 bp from the transcription start site

Bound genes, continued:
SNIP1, SNN, SNORA10, SNORA13, SNORA14B, SNORA16A, SNORA21, SNORA24, SNORA24B, SNORA31, SNORA44, SNORA48, SNORA57, SNORA64, SNORA70, SNORA71C, SNORA71D, SNORA78, SNORA7A, SNORC, SNORD101, SNORD105, SNORD105B, SNORD112, SNORD118,
SNORD124, SNORD12C, SNORD13, SNORD15A, SNORD1B, SNORD1C, SNORD2, SNORD25, SNORD26, SNORD27, SNORD37, SNORD42A, SNORD42B, SNORD43, SNORD46, SNORD48, SNORD4B, SNORD54, SNORD55, SNORD58B, SNORD59A, SNORD63B, SNORD84, SNORD95, SNPH,
SNRK, SNRNP25, SNRNP40, SNRNP48, SNRNP70, SNRPA, SNRPA1, SNRPA1-DT, SNRPB, SNRPB2, SNRPC, SNRPD2, SNRPD3, SNRPE, SNTA1, SNTB1, SNTB2, SNTG2, SNTG2-AS1, SNU13, SNUPN, SNX1, SNX10, SNX10-AS1, SNX11,
SNX12, SNX13, SNX15, SNX16, SNX18, SNX2, SNX21, SNX22, SNX24, SNX25, SNX25P1, SNX29, SNX3, SNX30, SNX30-DT, SNX33, SNX4, SNX5, SNX6, SNX7, SNX8, SNX9, SOAT1, SOBP, SOCS1,
SOCS2, SOCS2-AS1, SOCS3, SOCS3-DT, SOCS4, SOCS5, SOCS6, SOCS7, SOD1, SOD2, SOHLH1, SON, SORBS1, SORBS3, SORCS1, SORCS2, SORCS3, SORD, SORL1, SORT1, SOS1, SOS2, SOST, SOWAHA, SOWAHB,
SOWAHC, SOWAHD, SOX10, SOX12, SOX13, SOX18, SOX2, SOX2-OT, SOX21, SOX21-AS1, SOX3, SOX30, SOX6, SOX7, SOX8, SOX9-AS1, SP1, SP110, SP2, SP3, SP4, SP5, SP6, SP7, SP8,
SP9, SPA17, SPACA3, SPACA4, SPACA5, SPACA6, SPACA9, SPAG1, SPAG16, SPAG17, SPAG4, SPAG5, SPAG7, SPAG8, SPAG9, SPARC, SPART, SPART-AS1, SPAST, SPATA1, SPATA12, SPATA13, SPATA18, SPATA2, SPATA20,
SPATA22, SPATA24, SPATA2L, SPATA31E1, SPATA31J1, SPATA32, SPATA33, SPATA6, SPATA6L, SPATA7, SPATS1, SPATS2, SPATS2L, SPC24, SPC25, SPCS1, SPCS2, SPCS3, SPCS3-AS1, SPDL1, SPECC1, SPEF1, SPEF2, SPEG, SPEN,
SPESP1, SPG21, SPHK1, SPHK2, SPHKAP, SPIB, SPIDR, SPIN1, SPIN2B, SPIN3, SPIN4, SPINDOC, SPINK2, SPINK4, SPINT1, SPINT2, SPIRE1, SPIRE2, SPMAP2, SPMIP4, SPMIP5, SPMIP6, SPMIP8, SPN, SPNS1,
SPNS2, SPNS3, SPOCD1, SPOCK1, SPOCK2, SPOCK3, SPON2, SPOPL, SPOUT1, SPP1, SPPL2A, SPPL2B, SPPL2C, SPPL3, SPR, SPRED1, SPRED2, SPRED3, SPRING1, SPRTN, SPRY1, SPRY2, SPRY3, SPRY4, SPRYD3,
SPRYD4, SPRYD7, SPSB1, SPSB3, SPSB4, SPTAN1, SPTB, SPTBN1, SPTBN2, SPTBN4, SPTBN5, SPTLC1, SPTLC2, SPTLC3, SPTSSA, SPTSSB, SPTY2D1, SQLE, SQLE-DT, SQOR, SQSTM1, SRA1, SRBD1, SRC, SRCAP,
SRCAP-AS1, SRCIN1, SRD5A1, SRD5A2, SRD5A3, SRD5A3-AS1, SREBF1, SREBF2, SREK1, SREK1IP1, SRF, SRFBP1, SRGAP1, SRGAP2, SRGAP2C, SRGAP3, SRI, SRL, SRM, SRMS, SRP14, SRP14-DT, SRP54, SRP68, SRP72,
SRP9, SRPK1, SRPK2, SRPK3, SRPRA, SRPRB, SRPX, SRR, SRRD, SRRM1, SRRM2, SRRM2-AS1, SRRM3, SRRM5, SRRT, SRSF1, SRSF10, SRSF11, SRSF12, SRSF2, SRSF3, SRSF4, SRSF5, SRSF6, SRSF7,
SRSF9, SRXN1, SS18, SS18L1, SS18L2, SSB, SSBP1, SSBP2, SSBP3, SSBP4, SSC4D, SSC5D, SSH1, SSH2, SSH3, SSNA1, SSPN, SSPN-AS1, SSPOP, SSR1, SSR2, SSR3, SSR4, SSR4P1, SSRP1,
SSTR2, SSTR3, SSTR5, SSTR5-AS1, SSU72, SSU72-AS1, SSUH2, SSX2IP, ST13, ST13P4, ST20, ST20-MTHFS, ST3GAL1, ST3GAL2, ST3GAL3, ST3GAL4, ST3GAL5, ST3GAL6, ST6GAL1, ST6GAL2, ST6GALNAC1, ST6GALNAC2, ST6GALNAC3, ST6GALNAC4, ST6GALNAC5,
ST6GALNAC6, ST6GALNAC6-1, ST7-OT4, ST7L, ST8SIA2, ST8SIA4, ST8SIA5, ST8SIA5-DT, ST8SIA6, STAB1, STAC, STAC2, STAC3, STAG1, STAG1-DT, STAG2, STAG3, STAG3L3, STAG3L4, STAG3L5P, STAMBP, STAMBPL1, STAP2, STAR, STARD10,
STARD13, STARD13-AS, STARD3, STARD4, STARD5, STARD6, STARD7, STARD8, STARD9, STAT1, STAT2, STAT3, STAT4, STAT5A, STAT5B, STAT6, STAU1, STAU2, STC2, STEAP1, STEAP3, STEAP3-AS1, STEEP1, STH, STIL,
STIM1, STIM1-AS1, STIM2, STIM2-AS1, STIMATE, STIMATE-MUSTN1, STIP1, STK10, STK11, STK11IP, STK16, STK17A, STK17B, STK24, STK25, STK26, STK32A, STK32B, STK32C, STK33, STK35, STK36, STK38, STK38L, STK4,
STK4-DT, STK40, STKLD1, STMN1, STMN3, STMND1, STMP1, STN1, STOM, STOML1, STOML2, STON1, STON1-GTF2A1L, STON2, STOX1, STOX2, STPG1, STPG2, STRA6, STRA8, STRADA, STRADB, STRBP, STRC, STRIP1,
STRN, STRN3, STRN4, STT3A, STT3A-AS1, STT3B, STUB1, STUB1-DT, STUM, STX10, STX11, STX12, STX16, STX16-NPEPL1, STX17, STX18, STX18-AS1, STX1A, STX1B, STX2, STX3, STX4, STX5, STX5-DT, STX6,
STX7, STX8, STXBP1, STXBP2, STXBP3, STXBP4, STXBP5, STXBP5-AS1, STXBP5L, STXBP6, STYK1, STYX, STYXL2, SUB1, SUCLA2, SUCLA2-AS1, SUCLG2, SUCLG2-DT, SUCO, SUDS3, SUFU, SUGP1, SUGP2, SUGT1, SUGT1-DT,
SUGT1P1, SUGT1P3, SUGT1P4-STRA6LP, SUGT1P4-STRA6LP-CCDC180, SULF1, SULF2, SULT1A1, SULT1A2, SULT1C2, SULT1C2P2, SULT2B1, SULT4A1, SULT6B1, SUMF2, SUMO1, SUMO2, SUMO3, SUN1, SUN2, SUOX, SUPT16H, SUPT20H, SUPT3H, SUPT4H1, SUPT5H,
SUPT6H, SUPT7L, SUPV3L1, SURF1, SURF2, SURF4, SURF6, SUSD1, SUSD3, SUSD4, SUSD5, SUSD6, SUV39H1, SUV39H2, SUZ12, SV2A, SV2B, SV2C, SVBP, SVIL, SVIL-AS1, SVIP, SVOP, SWI5, SWT1,
SYBU, SYCE1L, SYCE2, SYCE3, SYCN, SYCP1, SYCP2, SYCP2L, SYDE1, SYDE2, SYF2, SYK, SYMPK, SYN1, SYN2, SYN3, SYNC, SYNCRIP, SYNDIG1, SYNDIG1L, SYNE1, SYNE2, SYNE3, SYNE3-AS1, SYNE4,
SYNGAP1, SYNGR1, SYNGR2, SYNGR3, SYNGR4, SYNJ1, SYNJ2, SYNJ2BP, SYNJ2BP-COX16, SYNM, SYNPO, SYNPO2, SYNPR, SYNRG, SYP, SYPL1, SYS1, SYS1-DBNDD2, SYT1, SYT11, SYT12, SYT14, SYT17, SYT2, SYT3,
SYT4, SYT5, SYT6, SYT7, SYT8, SYT9, SYTL1, SYTL2, SYTL4, SYVN1, SZRD1, SZT2, TAAR8, TAB1, TAB2, TAB3, TAC1, TAC3, TACC1, TACC2, TACC3, TACR1, TACR2, TADA1, TADA2A,
TADA2B, TADA3, TAF10, TAF12, TAF13, TAF15, TAF1A, TAF1A-AS1, TAF1B, TAF1C, TAF1D, TAF2, TAF3, TAF4, TAF4B, TAF5, TAF5L, TAF6, TAF6L, TAF7, TAF8, TAF9, TAF9B, TAFA2, TAFA4,
TAFA5, TAFAZZIN, TAGLN, TAGLN2, TAL1, TALDO1, TAMALIN, TAMM41, TANAR, TANC1, TANGO2, TANGO6, TANK, TAOK1, TAOK2, TAOK3, TAP2, TAPBP, TAPBPL, TAPT1, TAPT1-AS1, TARBP1, TARBP2, TARDBP, TARS1,
TARS2, TAS1R1, TAS1R3, TASOR, TASOR2, TASP1, TATDN2, TATDN3, TAX1BP1, TAX1BP1-AS1, TAX1BP3, TBC1D1, TBC1D10A, TBC1D10B, TBC1D10C, TBC1D13, TBC1D14, TBC1D15, TBC1D16, TBC1D17, TBC1D19, TBC1D2, TBC1D20, TBC1D22A, TBC1D22B,
TBC1D23, TBC1D24, TBC1D25, TBC1D26, TBC1D2B, TBC1D30, TBC1D31, TBC1D32, TBC1D3P6, TBC1D4, TBC1D5, TBC1D8, TBC1D8-AS1, TBC1D8B, TBC1D9, TBC1D9B, TBCA, TBCB, TBCC, TBCCD1, TBCD, TBCEL, TBCK, TBK1, TBKBP1,
TBL1X, TBL1XR1, TBL2, TBL3, TBPL1, TBR1, TBX1, TBX18, TBX2, TBX20, TBX21, TBX3, TBX4, TBXAS1, TBXT, TC2N, TCAF1, TCAIM, TCAM1P, TCAP, TCEA1, TCEA2, TCEA3, TCEAL3, TCEAL4,
TCEAL7, TCEANC, TCEANC2, TCERG1, TCF12, TCF19, TCF20, TCF21, TCF23, TCF25, TCF3, TCF4, TCF7, TCF7L1, TCF7L2, TCFL5, TCHH, TCHP, TCIRG1, TCN2, TCOF1, TCP1, TCP10L, TCP10L3, TCP11,
TCP11L1, TCP11L2, TCTA, TCTN1, TCTN2, TCTN3, TDG, TDH, TDH-AS1, TDP1, TDP2, TDRD10, TDRD12, TDRD3, TDRD7, TDRG1, TDRKH, TDRKH-AS1, TDRP, TEAD1, TEAD2, TEAD3, TEAD4, TECPR1, TECPR2,
TECR, TECTB, TEDC1, TEDC2, TEDC2-AS1, TEF, TEFM, TEKT1, TEKT2, TEKT3, TEKT5, TELO2, TEN1, TEN1-CDK3, TENM2, TENM3, TENM4, TENT2, TENT4A, TENT4B, TENT5A, TENT5B, TENT5C, TENT5C-DT, TEP1,
TEPSIN, TERB1, TERF1, TERF2, TERLR1, TERT, TESC, TESK1, TESK2, TESMIN, TET1, TET2, TET3, TEX10, TEX14, TEX14BP, TEX2, TEX261, TEX264, TEX29, TEX30, TEX38, TEX48, TEX53, TEX54,
TEX9, TFAM, TFAP2A, TFAP2C, TFAP2E, TFAP2E-AS1, TFAP4, TFB1M, TFCP2, TFDP1, TFDP2, TFE3, TFEB, TFF3, TFG, TFIP11, TFIP11-DT, TFPI2, TFPT, TFR2, TFRC, TGDS, TGFA, TGFB1I1, TGFB2,
TGFB3, TGFBI, TGFBR1, TGFBR2, TGFBR3, TGFBR3L, TGFBRAP1, TGIF1, TGIF2, TGIF2-RAB5IF, TGILR, TGM1, TGM2, TGM5, TGM6, TGOLN2, TGS1, TH, THADA, THAP1, THAP10, THAP12, THAP2, THAP3, THAP4,
THAP5, THAP6, THAP7, THAP7-AS1, THAP8, THBD, THBS1, THBS2, THBS3, THBS3-AS1, THBS4, THBS4-AS1, THEM4, THEM6, THEMIS2, THG1L, THNSL1, THOC1, THOC2, THOC3, THOC5, THOC6, THOC7, THOP1, THPO,
THRA, THRAP3, THRB, THSD1, THSD4, THSD4-AS1, THSD7A, THSD7B, THTPA, THUMPD1, THUMPD2, THUMPD3, THUMPD3-AS1, THY1, THYN1, TIA1, TIAF1, TIAL1, TIAM1, TIAM1-AS1, TIAM2, TICAM1, TICAM2, TICRR, TIE1,
TIFA, TIGAR, TIGD1, TIGD2, TIGD3, TIGD4, TIGD6, TIGD7, TIMCC, TIMELESS, TIMM10, TIMM10B, TIMM17A, TIMM17B, TIMM21, TIMM22, TIMM23, TIMM23B, TIMM29, TIMM44, TIMM50, TIMM8A, TIMM8B, TIMM9, TIMMDC1,
TIMP1, TIMP2, TIMP3, TINAGL1, TINCR, TIPARP, TIPE1, TIPE3, TIPIN, TIPRL, TIRAP, TIRAP-AS1, TJAP1, TJP1, TJP2, TJP3, TK1, TK2, TKFC, TKT, TLCD1, TLCD2, TLCD3A, TLCD3B, TLCD4,
TLCD4-RWDD3, TLCD5, TLDC2, TLE1, TLE1-DT, TLE2, TLE3, TLE4, TLE5, TLE6, TLK1, TLK2, TLL1, TLL2, TLN1, TLN2, TLNRD1, TLR10, TLR3, TLR5, TLX1, TLX1NB, TLX2, TLX3, TM2D1,
TM2D2, TM2D3, TM4SF19-AS1, TM4SF5, TM6SF1, TM6SF2, TM7SF2, TM7SF3, TM9SF1, TM9SF2, TM9SF3, TM9SF4, TMA16, TMA7, TMA7B, TMBIM1, TMBIM4, TMBIM6, TMC2, TMC4, TMC5-AS1, TMC6, TMC7, TMC8, TMCC1,
TMCC1-DT, TMCC2, TMCC3, TMCO1, TMCO4, TMCO5A, TMCO6, TMED1, TMED10, TMED2, TMED3, TMED4, TMED5, TMED7, TMED7-TICAM2, TMED8, TMED9, TMEFF1, TMEFF2, TMEM100, TMEM101, TMEM102, TMEM105, TMEM106B, TMEM106C,
TMEM107, TMEM108, TMEM109-DT, TMEM11, TMEM11-DT, TMEM114, TMEM116, TMEM117, TMEM120A, TMEM120B, TMEM121, TMEM121B, TMEM123, TMEM123-DT, TMEM125, TMEM126A, TMEM126B, TMEM127, TMEM128, TMEM129, TMEM130, TMEM131, TMEM131L, TMEM132A, TMEM132B,
TMEM132E, TMEM132E-DT, TMEM134, TMEM135, TMEM138, TMEM139, TMEM141, TMEM143, TMEM144, TMEM145, TMEM147, TMEM147-AS1, TMEM14A, TMEM14B, TMEM14B-DT, TMEM14C, TMEM150A, TMEM150B, TMEM150C, TMEM154, TMEM158, TMEM160, TMEM161A, TMEM161B, TMEM161B-DT,
TMEM163, TMEM164, TMEM167A, TMEM167B, TMEM167B-DT, TMEM168, TMEM170A, TMEM170B, TMEM171, TMEM175, TMEM176A, TMEM176B, TMEM177, TMEM178A, TMEM178B, TMEM179, TMEM179B, TMEM18, TMEM18-DT, TMEM181, TMEM182, TMEM183A, TMEM184A, TMEM184B, TMEM184C,
TMEM185A, TMEM185B, TMEM186, TMEM187, TMEM190, TMEM191A, TMEM191B, TMEM191C, TMEM192, TMEM196, TMEM198B, TMEM200A, TMEM200B, TMEM200C, TMEM201, TMEM203, TMEM204, TMEM205, TMEM208, TMEM209, TMEM210, TMEM214, TMEM216, TMEM217, TMEM218,
TMEM219, TMEM220, TMEM220-AS1, TMEM221, TMEM222, TMEM223, TMEM225B, TMEM229A, TMEM229B, TMEM230, TMEM231, TMEM232, TMEM234, TMEM235, TMEM237, TMEM238, TMEM238L, TMEM242, TMEM243, TMEM245, TMEM248, TMEM25, TMEM250, TMEM252, TMEM253,
TMEM254, TMEM255A, TMEM255B, TMEM256, TMEM258, TMEM259, TMEM26, TMEM263, TMEM263-DT, TMEM265, TMEM266, TMEM267, TMEM268, TMEM272, TMEM277P, TMEM278, TMEM30A-DT, TMEM33, TMEM35B, TMEM37, TMEM38A, TMEM38B, TMEM39A, TMEM39B, TMEM40,
TMEM41A, TMEM41B, TMEM42, TMEM43, TMEM44, TMEM45A, TMEM47, TMEM50B, TMEM51, TMEM51-AS1, TMEM52, TMEM52B, TMEM53, TMEM54, TMEM59, TMEM59L, TMEM60, TMEM62, TMEM63A, TMEM63B, TMEM64, TMEM65, TMEM67, TMEM68, TMEM69,
TMEM70, TMEM72-AS1, TMEM74, TMEM74B, TMEM79, TMEM80, TMEM82, TMEM87A, TMEM87B, TMEM8B, TMEM9, TMEM91, TMEM92, TMEM92-AS1, TMEM94, TMEM95, TMEM97, TMEM98, TMEM9B, TMIE, TMIGD2, TMLHE, TMOD2, TMOD3, TMOD4,
TMPO, TMPO-AS1, TMPOP2, TMPPE, TMPRSS3, TMPRSS4, TMPRSS9, TMSB10, TMSB15B, TMSB4XP4, TMT1A, TMT1B, TMTC1, TMTC2, TMTC3, TMTC4, TMUB1, TMUB2, TMX1, TMX2, TMX2-CTNND1, TMX3, TMX4, TNC, TNF,
TNFAIP1, TNFAIP2, TNFAIP3, TNFAIP8, TNFRSF10B, TNFRSF10B-AS1, TNFRSF10D, TNFRSF11A, TNFRSF12A, TNFRSF13B, TNFRSF13C, TNFRSF14, TNFRSF18, TNFRSF19, TNFRSF1A, TNFRSF1B, TNFRSF21, TNFRSF25, TNFRSF4, TNFRSF6B, TNFRSF9, TNFSF12, TNFSF12-TNFSF13, TNFSF13, TNFSF14,
TNFSF8, TNFSF9, TNIK, TNIP1, TNIP2, TNK1, TNK2, TNKS, TNKS2-DT, TNNC1, TNNC2, TNNI1, TNNI3, TNNT1, TNNT2, TNNT3, TNPO1, TNPO2, TNPO3, TNRC18, TNRC6A, TNRC6B, TNRC6C, TNS1, TNS1-AS1,
TNS2, TNS2-AS1, TNS3, TNS4, TNXB, TOB1, TOB1-AS1, TOB2, TOE1, TOGARAM1, TOGARAM2, TOLLIP, TOLLIP-DT, TOM1, TOM1L1, TOM1L2, TOMM20, TOMM20L, TOMM22, TOMM34, TOMM40, TOMM40L, TOMM5, TOMM6, TONSL,
TOP1, TOP1MT, TOP2B, TOP3A, TOP3B, TOP6BL, TOPBP1, TOPORS, TOR1A, TOR1AIP1, TOR1B, TOR2A, TOR4A, TOX, TOX-DT, TOX2, TOX3, TOX4, TP53, TP53BP1, TP53BP2, TP53I11, TP53I13, TP53I3, TP53INP1,
TP53INP2, TP53RK, TP53TG1, TP53TG5, TP73, TPBG, TPBGL, TPCN1, TPCN2, TPD52, TPD52L1, TPD52L2, TPGS2, TPH2, TPI1, TPI1P2, TPK1, TPM1, TPM2, TPM3, TPM3P9, TPM4, TPMT, TPP1, TPP2,
TPPP, TPPP2, TPPP3, TPR, TPRA1, TPRG1, TPRKB, TPRN, TPSAB1, TPSD1, TPSG1, TPSP1, TPSP2, TPST1, TPST2, TPT1, TPTEP1, TRA2A, TRA2B, TRABD, TRABD-AS1, TRABD2B, TRADD, TRAF1, TRAF2,
TRAF3, TRAF3IP2, TRAF3IP2-AS1, TRAF3IP3, TRAF4, TRAF5, TRAF6, TRAF7, TRAFD1, TRAIP, TRAJ21, TRAJ22, TRAJ23, TRAJ29, TRAJ30, TRAJ39, TRAJ56, TRAJ57, TRAJ7, TRAK1, TRAM1, TRAM2, TRAM2-AS1, TRANK1, TRAP1,
TRAPPC1, TRAPPC10, TRAPPC11, TRAPPC12, TRAPPC13, TRAPPC14, TRAPPC2, TRAPPC2B, TRAPPC2L, TRAPPC3, TRAPPC4, TRAPPC5, TRAPPC6B, TRAPPC8, TRAPPC9, TRAV12-2, TRAV2, TRAV39, TRBV21OR9-2, TRBV7-1, TRCG1P, TRCR1, TRDJ2, TRDMT1, TREM2,
TREML2, TRERF1, TREX2, TRGV1, TRHDE, TRIAP1, TRIB1, TRIB2, TRIB3, TRIM11, TRIM11-AS1, TRIM13, TRIM14, TRIM15, TRIM16L, TRIM17, TRIM2, TRIM21, TRIM23, TRIM24, TRIM26, TRIM27, TRIM28, TRIM29, TRIM3,
TRIM31, TRIM32, TRIM33, TRIM35, TRIM36, TRIM37, TRIM38, TRIM39, TRIM4, TRIM41, TRIM44, TRIM45, TRIM46, TRIM47, TRIM5, TRIM52, TRIM54, TRIM56, TRIM58, TRIM59, TRIM6, TRIM6-TRIM34, TRIM62, TRIM63, TRIM65,
TRIM67, TRIM67-AS1, TRIM68, TRIM69, TRIM7, TRIM72, TRIM8, TRIM9, TRIO, TRIOBP, TRIP10, TRIP11, TRIP12, TRIP13, TRIP4, TRIP6, TRIQK, TRIR, TRIT1, TRMT1, TRMT10A, TRMT10B, TRMT11, TRMT112, TRMT13,
TRMT1L, TRMT2A, TRMT2B, TRMT44, TRMT5, TRMT6, TRMT61B, TRMT9B, TRMU, TRNAU1AP, TRNP1, TRNT1, TRO, TRPA1, TRPC1, TRPC3, TRPC4, TRPC4AP, TRPC5, TRPC6, TRPC6P5, TRPC7-AS1, TRPM1, TRPM2, TRPM3,
TRPM4, TRPM5, TRPM6, TRPM7, TRPM8, TRPS1, TRPT1, TRPV1, TRPV2, TRPV3, TRPV4, TRRAP, TRUB2, TSACC, TSC1, TSC2, TSC22D1, TSC22D1-AS1, TSC22D2, TSC22D3, TSC22D4, TSEN15, TSEN34, TSEN54, TSFM,
TSG101, TSGA10, TSHR, TSHZ1, TSHZ2, TSHZ3, TSKS, TSKU, TSKU-AS1, TSLIG1, TSLIG2, TSLIG3B, TSLIG3C, TSLP, TSN, TSNARE1, TSNAX, TSNAX-DISC1, TSNAX-DT, TSNAXIP1, TSPAN1, TSPAN10, TSPAN11, TSPAN12, TSPAN13,
TSPAN14, TSPAN15, TSPAN17, TSPAN18, TSPAN2, TSPAN3, TSPAN31, TSPAN32, TSPAN33, TSPAN4, TSPAN5, TSPAN7, TSPAN9, TSPAN9-IT1, TSPEAR, TSPEAR-AS1, TSPOAP1, TSPOAP1-AS1, TSPY26P, TSPYL1, TSPYL2, TSPYL4, TSR1, TSR3, TSSC2,
TSSC4, TSSK3, TSSK6, TST, TSTD1, TSTD2, TTBK1, TTBK2, TTC1, TTC12, TTC12-DT, TTC13, TTC14, TTC14-DT, TTC16, TTC17, TTC21A, TTC21B, TTC22, TTC23, TTC24, TTC27, TTC28, TTC28-AS1, TTC29,
TTC3, TTC31, TTC33, TTC34, TTC36-AS1, TTC38, TTC39A, TTC39B, TTC39C, TTC39C-AS1, TTC4, TTC41P, TTC5, TTC6, TTC7A, TTC8, TTC9, TTC9-DT, TTC9C, TTF1, TTF2, TTI1, TTI2, TTK, TTL,
TTLL1, TTLL1-AS1, TTLL10, TTLL11, TTLL11-IT1, TTLL12, TTLL13, TTLL2, TTLL3, TTLL4, TTLL5, TTLL6, TTLL7, TTLL8, TTLL9, TTPA, TTPAL, TTYH1, TTYH2, TTYH3, TUB, TUBA1A, TUBA1B, TUBA1C, TUBA3FP,
TUBA4A, TUBA4B, TUBA8, TUBB, TUBB2A, TUBB2B, TUBB3, TUBB4A, TUBB4B, TUBB6, TUBD1, TUBG1, TUBG2, TUBGCP2, TUBGCP3, TUBGCP4, TUBGCP6, TUFM, TUFT1, TUG1, TULP1, TULP3, TULP4, TUNAR, TUSC1,
TUSC2, TUSC3, TUT1, TUT4, TUT7, TVP23A, TVP23B, TVP23C, TVP23C-CDRT4, TWF1, TWF2, TWF2-DT, TWIST1, TWIST2, TWNK, TWSG1, TWSG1-DT, TXLNA, TXLNB, TXLNG, TXN, TXN2, TXNDC11, TXNDC12, TXNDC12-AS1,
TXNDC15, TXNDC16, TXNDC17, TXNDC2, TXNDC5, TXNDC9, TXNIP, TXNL1, TXNL4A, TXNL4B, TXNRD1, TXNRD2, TXNRD3, TYK2, TYMS, TYRO3, TYSND1, TYW1, TYW1B, TZMP1, U2AF1, U2AF1L4, U2AF2, U2SURP, U2SURP-AS1,
U47924.2, U62317.1, U7, U73169.1, UACA, UAP1, UAP1L1, UBA1, UBA2, UBA3, UBA5, UBA52, UBA6, UBA6-DT, UBA7, UBAC1, UBAC2, UBAC2-AS1, UBALD1, UBALD2, UBAP1, UBAP2, UBAP2L, UBASH3A, UBASH3B,
UBB, UBC, UBE2A, UBE2B, UBE2C, UBE2D1, UBE2D2, UBE2D3, UBE2D4, UBE2E1, UBE2E2, UBE2E2-DT, UBE2E3, UBE2F, UBE2F-SCLY, UBE2G1, UBE2G2, UBE2H, UBE2I, UBE2J1, UBE2J2, UBE2K, UBE2L3, UBE2L5, UBE2L6,
UBE2M, UBE2N, UBE2O, UBE2Q1, UBE2Q2, UBE2Q2P1, UBE2Q2P13, UBE2Q2P6, UBE2R2, UBE2S, UBE2T, UBE2V1, UBE2V2, UBE2W, UBE2Z, UBE3A, UBE3B, UBE3C, UBE3D, UBE4A, UBE4B, UBFD1, UBIAD1, UBL3, UBL4A,
UBL7, UBL7-DT, UBN1, UBN2, UBOX5, UBP1, UBQLN1, UBQLN1-AS1, UBQLN2, UBQLN4, UBR2, UBR3, UBR4, UBR5, UBR7, UBTD1, UBTD2, UBTF, UBXN1, UBXN11, UBXN2A, UBXN2B, UBXN4, UBXN6, UBXN7,
UBXN8, UCHL1, UCHL1-DT, UCHL3, UCHL5, UCK1, UCK2, UCKL1, UCKL1-AS1, UCMA, UCN2, UCP2, UEVLD, UFC1, UFD1, UFD1-AS1, UFL1, UFM1, UFSP1, UFSP2, UGCG, UGDH, UGDH-AS1, UGGT1, UGGT2,
UGP2, UGT3A2, UGT8, UHRF1, UHRF2, UIMC1, ULBP1, ULBP3, ULK1, ULK2, ULK3, ULK4, UMAD1, UMODL1, UMPS, UNC119, UNC119B, UNC13A, UNC13B, UNC13D, UNC45A, UNC50, UNC5A, UNC5B, UNC5B-AS1,
UNC5C, UNC5D, UNC79, UNC80, UNC93B1, UNCX, UNG, UNK, UNKL, UNKL-AS1, UPB1, UPF1, UPF2, UPF3A, UPF3B, UPK1A, UPK1B, UPK2, UPK3B, UPP1, UPP2, UPRT, UQCC1, UQCC2, UQCC3,
UQCC4, UQCC5, UQCC6, UQCR10, UQCR11, UQCRB, UQCRC1, UQCRC2, UQCRFS1-DT, UQCRH, UQCRQ, URAHP, URB1, URB2, URGCP, URGCP-MRPS24, URI1, URM1, UROD, UROS, USB1, USE1, USF1, USF2, USF3,
USH1C, USH1G, USHBP1, USO1, USP1, USP10, USP11, USP12, USP13, USP14, USP15, USP16, USP18, USP19, USP2, USP2-AS1, USP20, USP21, USP22, USP24, USP25, USP27X, USP27X-DT, USP28, USP3,
USP3-AS1, USP30, USP31, USP32, USP33, USP34, USP34-DT, USP35, USP36, USP37, USP38, USP38-DT, USP39, USP4, USP40, USP42, USP43, USP44, USP45, USP46, USP46-DT, USP47, USP48, USP49, USP5,
USP51, USP53, USP54, USP6NL, USP6NL-AS1, USP7, USP7-AS1, USP8, USP9X, USPL1, UST, UTF1, UTP11, UTP14A, UTP15, UTP18, UTP20, UTP23, UTP25, UTP3, UTP4, UTP6, UTRN, UTS2B, UVRAG,
UVSSA, UXS1, UXT, UXT-AS1, VAC14, VAMP1, VAMP2, VAMP3, VAMP4, VAMP7, VAMP8, VANGL1, VANGL2, VAPA, VAPB, VARS1, VARS2, VASH1, VASH2, VASP, VAT1, VAT1L, VAV1, VAV2, VAV3,
VAX2, VBP1, VCAN, VCF1, VCF2, VCL, VCP, VCPIP1, VCPKMT, VDAC1, VDAC1P13, VDAC2, VDAC3, VDR, VEGFA, VEGFB, VEGFC, VENTX, VEPH1, VESTAR, VEZF1, VEZT, VGF, VGLL2, VGLL4,
VHL, VHRT, VILL, VIM, VIM-AS1, VIPAS39, VIPR1, VIPR2, VIRMA, VIRMA-DT, VIT, VKORC1, VKORC1L1, VLDLR, VLDLR-AS1, VMA21, VMA22, VMAC, VMP1, VNN2, VOPP1, VPS11, VPS13A, VPS13B, VPS13B-DT,
VPS13C, VPS13D, VPS16, VPS18, VPS25, VPS26A, VPS26B, VPS26C, VPS28, VPS29, VPS33A, VPS33B, VPS33B-DT, VPS35, VPS35L, VPS37A, VPS37B, VPS37C, VPS37D, VPS39, VPS41, VPS45, VPS4A, VPS4B, VPS51,
VPS52, VPS53, VPS54, VPS72, VPS8, VPS9D1, VPS9D1-AS1, VRK1, VRK2, VRK3, VRTN, VSIG10, VSIG10L, VSIG8, VSIR, VSNL1, VSTM2A, VSTM2B, VSTM2B-DT, VSTM2L, VSX1, VTA1, VTN, VTRNA1-1, VTRNA1-2,
VTRNA1-3, VWA1, VWA3B, VWA5B2, VWA7, VWA8, VWA8-AS1, VWCE, VWDE, VWF, VXN, WAC, WAPL, WAPL-DT, WARS1, WARS2, WARS2-AS1, WAS, WASF1, WASF2, WASF3, WASH3P, WASHC2A, WASHC2C, WASHC2FP,
WASHC3, WASHC4, WASHC5, WASL, WASL-DT, WBP1, WBP11, WBP2, WBP4, WDCP, WDFY1, WDFY2, WDFY3, WDFY3-AS2, WDFY4, WDHD1, WDPCP, WDR1, WDR11, WDR11-DT, WDR12, WDR13, WDR17, WDR18, WDR19,
WDR20, WDR24, WDR25, WDR26, WDR27, WDR3, WDR31, WDR35, WDR35-DT, WDR36, WDR37, WDR38, WDR4, WDR41, WDR43, WDR44, WDR45, WDR45B, WDR46, WDR47, WDR5, WDR53, WDR54, WDR55, WDR59,
WDR5B, WDR6, WDR62, WDR7, WDR70, WDR73, WDR74, WDR75, WDR76, WDR77, WDR81, WDR82, WDR83, WDR83OS, WDR86, WDR86-AS1, WDR87, WDR89, WDR90, WDR91, WDR93, WDR97, WDSUB1, WDTC1, WEE1,
WEE2-AS1, WFDC1, WFDC10A, WFDC2, WFDC21P, WFDC3, WFDC5, WFDC8, WFIKKN1, WFS1, WHR1, WHRN, WHSC1L2P, WIF1, WIPF1, WIPF1-AS1, WIPF2, WIPF3, WIPI1, WIPI2, WIZ, WLS, WNK1, WNK2, WNK3,
WNK4, WNT1, WNT10A, WNT10B, WNT11, WNT16, WNT2, WNT2B, WNT3, WNT3A, WNT4, WNT5A, WNT5A-AS1, WNT5B, WNT6, WNT7A, WNT7B, WNT9A, WNT9B, WRAP53, WRAP73, WRN, WRNIP1, WSB1, WSB2,
WSCD1, WSCD2, WT1, WT1-AS, WTAPP1, WTIP, WWC1, WWC2, WWC2-AS2, WWOX, WWOX-AS2, WWP1, WWP2, WWTR1, WWTR1-AS1, XBP1, XG, XIAP, XIRP1, XIST, XK, XKR4, XKR5, XKR6, XKR7,
XKR8, XKR9, XKRX, XNDC1N, XPA, XPNPEP1, XPNPEP2, XPNPEP3, XPO1, XPO4, XPO5, XPO6, XPO7, XPOT, XPOTP1, XPR1, XRCC1, XRCC2, XRCC3, XRCC4, XRCC6, XRN1, XRN2, XRRA1, XTBD1,
XXYLT1, XXYLT1-AS1, XYLB, XYLT1, XYLT2, YAE1, YAE1-DT, YAF2, YAP1, YAP1-DT, YARS1, YARS2, YBEY, YBX1, YBX2, YBX3, YDJC, YEATS2, YES1, YIF1A, YIF1B, YIPF1, YIPF2, YIPF3, YIPF4,
YIPF5, YIPF6, YIPF7, YJU2, YJU2B, YKT6, YLPM1, YME1L1, YOD1, YPEL1, YPEL2, YPEL3, YPEL3-DT, YPEL4, YPEL5, YRDC, YTHDC1, YTHDC2, YTHDF1, YTHDF2, YTHDF3, YWHAB, YWHAE, YWHAG, YWHAH-AS1,
YWHAQ, YWHAZ, YY1, Y_RNA, Z69720.1, Z82185.1, Z82214.1, Z82249.1, Z93241.1, Z93930.2, Z93930.3, Z94721.1, Z95114.4, Z98742.1, Z98752.4, Z99572.1, Z99774.1, ZAP70, ZAR1L, ZBBX, ZBED1, ZBED11, ZBED3, ZBED3-AS1, ZBED4,
ZBED5, ZBED5-AS1, ZBED6, ZBED8, ZBED8L, ZBP1, ZBTB1, ZBTB10, ZBTB11, ZBTB11-AS1, ZBTB12, ZBTB14, ZBTB16, ZBTB17, ZBTB18, ZBTB2, ZBTB20, ZBTB20-AS4, ZBTB21, ZBTB22, ZBTB25, ZBTB26, ZBTB3, ZBTB32, ZBTB33,
ZBTB34, ZBTB35, ZBTB37, ZBTB38, ZBTB4, ZBTB40, ZBTB41, ZBTB42, ZBTB43, ZBTB44, ZBTB44-DT, ZBTB45, ZBTB46, ZBTB47, ZBTB48, ZBTB49, ZBTB5, ZBTB7A, ZBTB7B, ZBTB7C, ZBTB8A, ZBTB8B, ZBTB9, ZC2HC1A, ZC2HC1C,
ZC3H10, ZC3H12A, ZC3H12C, ZC3H12D, ZC3H14, ZC3H15, ZC3H18, ZC3H3, ZC3H4, ZC3H6, ZC3H7A, ZC3H7B, ZC3HAV1, ZC3HC1, ZC4H2, ZCCHC10, ZCCHC12, ZCCHC14, ZCCHC17, ZCCHC18, ZCCHC2, ZCCHC24, ZCCHC4, ZCCHC8, ZCCHC9,
ZCRB1, ZCWPW1, ZCWPW2, ZDBF2, ZDHHC1, ZDHHC11, ZDHHC11B, ZDHHC12, ZDHHC13, ZDHHC14, ZDHHC16, ZDHHC17, ZDHHC18, ZDHHC19, ZDHHC2, ZDHHC20, ZDHHC21, ZDHHC22, ZDHHC24, ZDHHC3, ZDHHC4, ZDHHC5, ZDHHC6, ZDHHC7, ZDHHC8,
ZDHHC8BP, ZDHHC9, ZEB1, ZEB1-AS1, ZEB2, ZEB2-AS1, ZER1, ZFAND1, ZFAND2A, ZFAND2A-DT, ZFAND2B, ZFAND3, ZFAND3-DT, ZFAND4, ZFAND5, ZFAND6, ZFAS1, ZFAT, ZFC3H1, ZFHX2, ZFHX3-AS1, ZFHX4, ZFHX4-AS1, ZFP1, ZFP14,
ZFP2, ZFP28, ZFP28-DT, ZFP3-DT, ZFP30, ZFP36, ZFP36L1, ZFP36L2, ZFP37, ZFP41, ZFP62, ZFP64, ZFP69, ZFP69B, ZFP90, ZFP91, ZFPL1, ZFPM1, ZFPM1-AS1, ZFPM2, ZFR, ZFTA, ZFTRAF1, ZFX, ZFX-AS1,
ZFYVE1, ZFYVE16, ZFYVE19, ZFYVE21, ZFYVE26, ZFYVE27, ZFYVE28, ZFYVE9, ZG16B, ZGLP1, ZGPAT, ZGRF1, ZHX1, ZHX1-C8orf76, ZHX2, ZHX3, ZIC2, ZIC5, ZIK1, ZKSCAN1, ZKSCAN2, ZKSCAN2-DT, ZKSCAN3, ZKSCAN4, ZKSCAN5,
ZKSCAN8, ZMAT1, ZMAT2, ZMAT3, ZMAT4, ZMAT5, ZMIZ1, ZMIZ1-AS1, ZMIZ2, ZMPSTE24, ZMYM2, ZMYM3, ZMYM4, ZMYM5, ZMYM6, ZMYND10, ZMYND11, ZMYND12, ZMYND15, ZMYND19, ZMYND8, ZNF10, ZNF101, ZNF106, ZNF112,
ZNF114, ZNF12, ZNF121, ZNF134, ZNF138, ZNF140, ZNF142, ZNF143, ZNF143-AS1, ZNF146, ZNF148, ZNF155, ZNF16, ZNF160, ZNF165, ZNF169, ZNF17, ZNF174, ZNF175, ZNF18, ZNF180, ZNF181, ZNF182, ZNF185, ZNF189,
ZNF19, ZNF195, ZNF20, ZNF200, ZNF205, ZNF207, ZNF211, ZNF213, ZNF213-AS1, ZNF214, ZNF215, ZNF217, ZNF219, ZNF22-AS1, ZNF221, ZNF222, ZNF223, ZNF224, ZNF225, ZNF225-AS1, ZNF226, ZNF227, ZNF229, ZNF23, ZNF230,
ZNF230-DT, ZNF232, ZNF232-AS1, ZNF233, ZNF234, ZNF235, ZNF236, ZNF236-DT, ZNF239, ZNF24, ZNF248, ZNF25, ZNF25-DT, ZNF250, ZNF251, ZNF252P, ZNF252P-AS1, ZNF254, ZNF256, ZNF26, ZNF260, ZNF263, ZNF264, ZNF266, ZNF267,
ZNF268, ZNF271P, ZNF273, ZNF274, ZNF276, ZNF277, ZNF28, ZNF280A, ZNF280B, ZNF280C, ZNF280D, ZNF281, ZNF282, ZNF284, ZNF286A, ZNF286B, ZNF287, ZNF292, ZNF295-AS1, ZNF296, ZNF29P, ZNF3, ZNF30, ZNF300, ZNF302,
ZNF304, ZNF316, ZNF318, ZNF319, ZNF32, ZNF320, ZNF321P, ZNF322, ZNF324B, ZNF326, ZNF329, ZNF331, ZNF335, ZNF337, ZNF337-AS1, ZNF33A, ZNF33B, ZNF34, ZNF341-AS1, ZNF343, ZNF345, ZNF346, ZNF35, ZNF350, ZNF354A,
ZNF354B, ZNF354C, ZNF358, ZNF362, ZNF365, ZNF367, ZNF37A, ZNF37BP, ZNF382, ZNF383, ZNF384, ZNF385A, ZNF385C, ZNF391, ZNF394, ZNF395, ZNF397, ZNF398, ZNF407, ZNF407-AS1, ZNF408, ZNF41, ZNF410, ZNF414, ZNF416,
ZNF417, ZNF419, ZNF420, ZNF423, ZNF425, ZNF426, ZNF426-DT, ZNF428, ZNF429, ZNF43, ZNF430, ZNF432, ZNF433, ZNF433-AS1, ZNF436, ZNF436-AS1, ZNF438, ZNF44, ZNF441, ZNF442, ZNF443, ZNF444, ZNF445, ZNF446, ZNF449,
ZNF45, ZNF451, ZNF460, ZNF460-AS1, ZNF461, ZNF462, ZNF467, ZNF468, ZNF470, ZNF470-DT, ZNF473, ZNF473-AS1, ZNF473CR, ZNF48, ZNF484, ZNF486, ZNF487, ZNF488, ZNF490, ZNF496, ZNF497, ZNF500, ZNF503, ZNF503-AS1, ZNF503-AS2,
ZNF506, ZNF507, ZNF510, ZNF511, ZNF511-PRAP1, ZNF512, ZNF512B, ZNF513, ZNF514, ZNF516, ZNF516-AS1, ZNF516-DT, ZNF517, ZNF518A, ZNF518B, ZNF521, ZNF524, ZNF525, ZNF526, ZNF527, ZNF529, ZNF532, ZNF536, ZNF540, ZNF542P,
ZNF543, ZNF544, ZNF546, ZNF547, ZNF548, ZNF550, ZNF552, ZNF554, ZNF555, ZNF557, ZNF558, ZNF559, ZNF559-ZNF177, ZNF560, ZNF561, ZNF561-AS1, ZNF562, ZNF564, ZNF565, ZNF566, ZNF566-AS1, ZNF567, ZNF568, ZNF569, ZNF56P,
ZNF57, ZNF570, ZNF571, ZNF572, ZNF573, ZNF574, ZNF575, ZNF576, ZNF577, ZNF579, ZNF580, ZNF581, ZNF582, ZNF582-DT, ZNF583, ZNF584, ZNF585B, ZNF589, ZNF592, ZNF593OS, ZNF594, ZNF594-DT, ZNF596, ZNF597, ZNF598,
ZNF599, ZNF605, ZNF607, ZNF608, ZNF609, ZNF610, ZNF611, ZNF613, ZNF615, ZNF616, ZNF618, ZNF620, ZNF621, ZNF622, ZNF627, ZNF628, ZNF629, ZNF630, ZNF638, ZNF639, ZNF641, ZNF644, ZNF646, ZNF649-AS1, ZNF652,
ZNF652-AS1, ZNF653, ZNF654, ZNF655, ZNF66, ZNF664, ZNF667, ZNF667-AS1, ZNF668, ZNF669, ZNF672, ZNF674, ZNF674-AS1, ZNF680, ZNF682, ZNF683, ZNF684, ZNF687, ZNF687-AS1, ZNF688, ZNF689, ZNF691, ZNF691-DT, ZNF696, ZNF697,
ZNF699, ZNF7, ZNF70, ZNF700, ZNF701, ZNF703, ZNF704, ZNF706, ZNF709, ZNF71, ZNF710, ZNF710-AS1, ZNF711, ZNF713, ZNF717, ZNF721, ZNF736, ZNF737, ZNF74, ZNF740, ZNF746, ZNF747, ZNF747-DT, ZNF749, ZNF750,
ZNF75A, ZNF75D, ZNF76, ZNF761, ZNF764, ZNF765, ZNF766, ZNF767P, ZNF768, ZNF77, ZNF771, ZNF774, ZNF775, ZNF775-AS1, ZNF776, ZNF778, ZNF778-DT, ZNF780A, ZNF780B, ZNF781, ZNF782, ZNF783, ZNF784, ZNF786, ZNF789,
ZNF790, ZNF791, ZNF792, ZNF793, ZNF793-AS1, ZNF799, ZNF8, ZNF8-DT, ZNF8-ERVK3-1, ZNF800, ZNF804B, ZNF805, ZNF808, ZNF81, ZNF813, ZNF816, ZNF816-ZNF321P, ZNF821, ZNF823, ZNF827, ZNF829, ZNF83, ZNF830, ZNF833P, ZNF836,
ZNF837, ZNF839, ZNF84, ZNF84-DT, ZNF841, ZNF843, ZNF845, ZNF850, ZNF850-DT, ZNF852, ZNF860, ZNF862, ZNF865, ZNF875, ZNF879, ZNF880, ZNF888, ZNF891, ZNF892, ZNF91, ZNF93, ZNFX1, ZNHIT1, ZNHIT2, ZNHIT3,
ZNRD2, ZNRF1, ZNRF2, ZNRF3, ZNRF3-AS1, ZP1, ZP3, ZPLD2P, ZPR1, ZRANB2, ZRANB2-DT, ZRANB3, ZRSR2, ZSCAN10, ZSCAN12, ZSCAN16-AS1, ZSCAN18, ZSCAN2, ZSCAN20, ZSCAN21, ZSCAN22, ZSCAN25, ZSCAN26, ZSCAN29, ZSCAN30,
ZSCAN31, ZSCAN32, ZSCAN5A, ZSCAN5A-AS1, ZSCAN9, ZSWIM1, ZSWIM2, ZSWIM3, ZSWIM4, ZSWIM5, ZSWIM6, ZSWIM8, ZSWIM9, ZUP1, ZWINT, ZXDC, ZYG11A, ZYG11B, ZYX, ZZEF1
